primary intracranial sarcoma, DICER1-mutant
Rattus norvegicus, Rat Genome Database disease ontology annotations

A brain sarcoma that is composed of malignant pleomorphic or spindle neoplastic cells typically demonstrating myogenic and/or chondroid differentiation. Cytoplasmic eosinophilic globules and myxoid stroma formation are usually present. It is associated with mutations in the DICER1 gene.

Identifier: DOID:0081316
Parent terms: is a brain sarcoma
Evidence codes: ISO sequence orthology

Genes annotated directly (4):
- Bcorl1 (BCL6 co-repressor-like 1): ISO from ClinVar PMID:27993330
- Dicer1 (dicer 1 ribonuclease III): ISO from ClinVar PMID:17920623
- Nf1 (neurofibromin 1): ISO from ClinVar PMID:27993330
- Pdgfrb (platelet derived growth factor receptor beta): ISO from ClinVar PMID:27993330
